HP_FUNCTIONAL_MOTOR_DEFICIT
Homo sapiens, MSigDB 2026.2.Hs, Human Phenotype Ontology

Functional motor deficit

Exact source: HP:0004302

Members (341):
ABCC8, ABCD1, ACTA1, ADAR, ADCY5, ADSS1, AGK, AGRN, AIP, AKT1, AKT3, ALAD, ALG14, ALG2, ANO5, ARG1, ARHGAP19, ARHGEF2, ARSA, ASAH1, ASPA, ATL1, ATP2A1, ATP2B3, ATP6AP2,
ATXN7L3, B4GALNT1, BAG3, BAP1, BICD2, BIN1, BRCC3, BSCL2, CACNA1A, CALR, CAPN3, CASQ1, CCDC78, CCDC88C, CCN6, CDH23, CDKL5, CFL2, CHP1, CHRNA1, CHRNB1, CHRND, CHRNE, CHST11, CLN8,
CMPK2, COL12A1, COL13A1, COL6A1, COL6A2, COL6A3, COLQ, COQ2, COX18, COX20, COX7B, CRPPA, CWF19L1, CYP27B1, CYP2R1, DAB1, DAG1, DARS2, DCC, DLAT, DMD, DNA2, DNAJB6, DNAJC13, DNAL4,
DNM2, DNMT3B, DOK7, DPAGT1, DUX4, DUX4L1, DYM, DYNC1H1, DYSF, EIF4G1, ERCC6, ERCC8, EXT1, EXT2, FA2H, FAR1, FBXO38, FEM1B, FHL1, FIG4, FKBP14, FKRP, FKTN, FLNC, FRG1,
GAA, GABBR2, GALC, GBA1, GDAP1, GDAP2, GFPT1, GIGYF2, GJB1, GLRA1, GMPPB, GOSR2, GPAA1, GPHN, GRID2, GRIN2A, GRM1, GTPBP3, GYS1, HACD1, HADHA, HADHB, HCCS, HINT1, HNRNPK,
HSPB3, HSPB8, INPP4A, ISCU, ITGA7, ITPR1, JAK2, JAM2, JKAMP, JPH3, KBTBD13, KCNC3, KCNK3, KCNQ2, KCNT1, KICS2, KIF1A, KIF1C, KY, LAMA2, LAMB2, LDHA, LIG3, LIPE, LMNA,
LMNB1, LMNB2, LRIF1, LRP12, LRRK2, MAP3K20, MAPT, MBTPS1, MECP2, MEGF10, MEN1, MFF, MFN2, MGME1, MICU1, MIEF2, MORC2, MPL, MPZ, MRE11, MT-ATP6, MT-TE, MTMR14, MTOR, MTPAP,
MUSK, MYH7, MYL2, MYORG, MYOT, MYPN, NAA60, NARS2, NDC1, NDRG1, NDUFA1, NDUFB11, NEB, NEFH, NEFL, NF2, NFE2L2, NFU1, NKX2-1, NOL3, NTN1, NTNG1, NTRK1, NUDT2, NUP54,
NUP62, OCA2, OPA1, PACSIN3, PANK2, PDE10A, PDGFB, PDGFRB, PEX1, PEX16, PEX2, PFKM, PHKA1, PHKG1, PI4KA, PIGA, PIK3CA, PIK3R5, PLCB1, PLEC, PLEKHG5, PLP1, PMP2, PMP22, PNPLA2,
POLG, POLG2, POLR3B, POMGNT1, POMK, POMT1, POMT2, POPDC3, PPP2R5C, PRF1, PRKAR1A, PRNP, PSAP, PYROXD1, RAD51, RAPSN, REEP1, REEP2, RETREG1, RFC4, RNASEH1, RNF170, RNU12, RPL10, RRM2B,
RRP12, RTN2, RYR1, RYR3, SCN1A, SCN2A, SCN4A, SCO2, SCYL1, SDHA, SDHAF1, SDHB, SDHD, SELENOI, SELENON, SFXN4, SGCA, SGCD, SGCG, SH3TC2, SLC12A5, SLC12A6, SLC18A3, SLC19A3, SLC20A2,
SLC25A1, SLC25A22, SLC25A4, SLC25A42, SLC34A3, SMARCB1, SMARCE1, SMC1A, SMCHD1, SMG9, SMO, SMS, SNCA, SNUPN, SPAST, SPEG, SPR, SPTAN1, SPTLC1, STIM1, STX11, STXBP2, SUFU, SURF1, SYT2,
TAF1, TBC1D24, TBCE, TBK1, TCAP, TDP2, TERT, TET2, TFG, TGFB1, TICAM1, TLR3, TMEM126B, TNNT1, TNPO3, TOR1AIP1, TPM2, TPM3, TRAF3, TRAF7, TRIM63, TRMT5, TTN, TUBA4A, TWNK,
TYMP, UBE3A, UNC13D, UNC93B1, VAPB, VCP, VDR, VMA21, VPS13A, VPS13D, VPS35, VWA1, WARS2, WDR62, XPR1, YARS1
